Organism: Mus musculus
Source: Gene Ontology annotations
Aspect: biological process
Evidence codes: IBA biological aspect of ancestor; IDA direct assay; IEA electronic annotation; IGI genetic interaction; ISO sequence orthology; ISS sequence or structural similarity

Genes annotated directly (8):
- Cd3e (CD3 antigen, epsilon polypeptide): involved in, IGI with Itgal, UniProtKB:Q86WV1 (occurs in T cell) PMID:12652296
- Cxcl13 (C-X-C motif chemokine ligand 13): involved in, IDA PMID:15972452
- Piezo1 (piezo-type mechanosensitive ion channel component 1): involved in, ISS; ISO
- Ptk2 (PTK2 protein tyrosine kinase 2): involved in, ISO
- Podxl (podocalyxin-like): involved in, ISS; IBA; ISO
- Cd24a (CD24a antigen): acts upstream of or within, IDA PMID:7534304
- Ccl5 (C-C motif chemokine ligand 5): involved in, ISS; IEA; ISO
- Skap1 (src family associated phosphoprotein 1): involved in, IBA; IEA; ISO

GO term: positive regulation of cell-cell adhesion mediated by integrin
Any process that activates or increases the frequency, rate, or extent of cell-cell adhesion mediated by integrin.
Identifier: GO:0033634
Synonyms: positive regulation of cell-cell adhesion mediated by integrin complex
Parent terms: is a positive regulation of cell-cell adhesion; is a positive regulation of cell adhesion mediated by integrin; is a regulation of cell-cell adhesion mediated by integrin
Regulates: positively regulates cell-cell adhesion mediated by integrin
